Organism: Homo sapiens
Source: ChEA3 tissue library, liver
Content: genes co-expressed with the factor in samples of this tissue

Co-expressed genes (300):
PIN1 NDUFA11 AURKAIP1 GADD45GIP1 POLR2L WDR18 MZT2B SCAND1 TUSC2 SSNA1 MZT2A CCDC124 MRPL12 CLPP LSM7 FAM174C CHLSN MRPL41 TIMM13 C19orf53 TMUB1 FAU RBM42 DOHH DRAP1
NDUFB7 PPP4C EIF3G POLR2E MRPS24 RPP21 MRPS34 TSR3 MRPS26 MRPL4 UBL7 NDUFS8 CUTA MPG TMEM115 LAGE3 MICOS13 TBCB SLX9 FDX2 ELOB PFDN2 B3GAT3 NDUFB10 ERI3
SAC3D1 ATP5F1D NDUFAF8 ALKBH7 ACOT8 NAA10 THAP7 OXLD1 GPX4 MCRIP1 POLR2F SGTA PGLS HSPBP1 RPLP1 TRAPPC5 NDUFS6 POLR2I ABHD14A BAD NDUFA13 CLTA ZFPL1 URM1 EXOSC4
UQCC3 TRMT61A SLC39A3 COX5B NAA38 C19orf25 SURF2 MRPL38 OGFOD3 STX10 NDUFA3 PSMC3 TIMM10 C1orf122 EDF1 RPS15 CHMP2A MRPL2 SF3B5 BLOC1S1 ZNF771 RPL36 ADISSP POLR2J TMEM160
BRAT1 MVB12A ANTKMT PDAP1 CCDC85B METTL26 YIF1A ATP5MC2 SNRPF COX6A1 POP7 RPP25L ROMO1 NDUFS5 FBXL15 NHP2 RPS19BP1 ZNF580 EMC6 SDHAF1 NDUFA7 MRPL20 SELENOH YJU2 CIAO2B
MRPL43 UBA52 C1orf35 DNPH1 RNH1 ANAPC11 BACC1 NT5C COMMD5 MRPL57 KLHDC3 MRPL52 PTRH1 LYPLA2 CDC37 NME3 C11orf68 TRMT112 REX1BD UBL5 RNASEH2C TRIR ANKRD39 JOSD2 FIBP
PDCD5 MALSU1 COX8A NDUFA8 ZNHIT2 SNRNP25 TNIP2 MAF1 ZMAT5 COPS9 DDA1 TBL3 ARF5 ABHD8 RPS28 PSMG4 UQCC2 MOSPD3 TPGS1 SHARPIN PTGES2 MRPL28 PEX39 THAP4 USE1
MYDGF FAAP20 BCL2L12 IRF2BP1 RPS16 PSMA7 ERCC1 HSPB1 ATP5MF NR1H2 MRPS11 NCBP2AS2 HSF1 ECI1 NUBP2 NOL7 RAB11B GNB1L SSBP4 PRELID1 CISD3 UBXN1 NFKBIL1 TRABD IMP4
ADRM1 CYB561D2 R3HCC1 MAD1L1 MRPS18A BRMS1 NDUFB2 MCAT RHBDD3 MED19 TIMM17B PEX16 LSM10 PTRHD1 CCDC137 EIF4EBP1 SNRPD2 COMTD1 CHCHD5 IDH3B UQCR11 RPLP2 AP2S1 CHCHD6 DDRGK1
MRM1 SLC33A2 BANF1 ECE2 COPE BCL7C DDX49 C19orf47 ARL2 TRADD SNRPC LAMTOR4 YDJC FLYWCH2 RALY EGLN2 RPS26 MRPL34 TMEM161A KPTN GRWD1 PQBP1 RPS21 AIP MED29
NAA80 MRPL55 BABAM1 CCDC107 TSSC4 COMMD4 NCLN C11orf98 MRPL11 MRPL23 ARFRP1 MLST8 TRAPPC6A RPUSD3 NEDD8 GPS1 PPP1R16A SNRPB VPS28 H2AJ RRP9 NDUFA2 PAGR1 APBA3 THOP1
TIMM8B DNLZ NDUFB11 EIF3K LRPAP1 NOC4L RABEP2 TAF10 MEA1 VAMP5 COPRS MRPL51 ARL6IP4 CAMK1 MRPL14 PUF60 ZNF787 MED16 NDUFS3 DPM3 G6PC3 ESS2 FARSA TEDC1 COX14

Transcription factor: ZNF428 (zinc finger protein 428)
